# hypoxia response attenuated

Organism: Caenorhabditis elegans
Source: WormBase phenotype annotations

Response to low levels of oxygen is reduced or weakened compared to the response of control animals.

Genes whose perturbation gives this phenotype (1):
- rars-1 (putative arginine--tRNA ligase, cytoplasmic): (allele) WBPaper00044572

Identifier: WBPhenotype:0001991
Parent terms: is a hypoxia response variant
